# Truncus Arteriosus, Persistent

Organism: Homo sapiens
Source: Enrichr library DisGeNET
Set type: genes associated with a disease
Resource: https://www.disgenet.org

Genes (36):
- ISL1 (ISL LIM homeobox 1)
- VEGFA (vascular endothelial growth factor A)
- CFC1 (cryptic, EGF-CFC family member 1)
- FGFR3 (fibroblast growth factor receptor 3)
- DDX39A (DExD-box helicase 39A)
- PRKD1 (protein kinase D1)
- NKX2-6 (NK2 homeobox 6)
- NKX2-5 (NK2 homeobox 5)
- ZIC4 (Zic family zinc finger 4)
- GDF1 (growth differentiation factor 1)
- PLXND1 (plexin D1)
- TSC1 (TSC complex subunit 1)
- RET (ret proto-oncogene)
- PAX6 (paired box 6)
- NRG4 (neuregulin 4)
- PRDM1 (PR/SET domain 1)
- PBX1 (PBX homeobox 1)
- GATA2 (GATA binding protein 2)
- TBX20 (T-box transcription factor 20)
- SEMA3C (semaphorin 3C)
- TP53 (tumor protein p53)
- PAX5 (paired box 5)
- ZFPM2 (zinc finger protein, FOG family member 2)
- MIR205 (microRNA 205)
- NRP1 (neuropilin 1)
- EREG (epiregulin)
- TMEFF2 (transmembrane protein with EGF like and two follistatin like domains 2)
- MIR10A (microRNA 10a)
- GATA4 (GATA binding protein 4)
- TBX1 (T-box transcription factor 1)
- TBX3 (T-box transcription factor 3)
- KRT20 (keratin 20)
- TBX2 (T-box transcription factor 2)
- GATA6 (GATA binding protein 6)
- TGFA (transforming growth factor alpha)
- PAX3 (paired box 3)
